Organism: Candida dubliniensis CD36
Source: Gene Ontology annotations
Aspect: biological process
Evidence codes: IEA electronic annotation

Genes annotated directly: acts upstream of or within, IEA (5):
- BEM1 (phosphatidylinositol-3-phosphate-binding protein)
- CD36_80160 (uncharacterized protein)
- CDC42 (Rho family GTPase)
- FUN31 (serine/threonine protein kinase)
- YAK1 (serine/threonine protein kinase)

Further genes annotated to more specific terms (10):
MOB2, CBK1, CAS4, CST20, CKA1, SOG2, CD36_03260, RHO1, PKC1, CDC28

GO term: regulation of establishment or maintenance of cell polarity
Any process that modulates the frequency, rate or extent of the specification, formation or maintenance of anisotropic intracellular organization or cell growth patterns.
Identifier: GO:0032878
Parent terms: is a regulation of cellular process
Regulates: regulates establishment or maintenance of cell polarity
Child terms with annotated genes: regulation of establishment or maintenance of bipolar cell polarity (8); regulation of establishment of cell polarity (2); regulation of establishment or maintenance of cell polarity regulating cell shape (9)
